GO term: voltage-gated calcium channel activity involved SA node cell action potential
Species: Rattus norvegicus
Database: Gene Ontology annotations
Description: Enables the transmembrane transfer of a calcium ion by a voltage-gated channel across the plasma membrane of an SA node cardiac muscle cell that contributes to the depolarization phase of an action potential. A voltage-gated channel is a channel whose open state is dependent on the voltage across the membrane in which it is embedded.
Identifier: GO:0086059
Synonyms: voltage-gated calcium channel activity involved in SA node cardiac muscle cell action potential; voltage-gated calcium channel activity involved in SAN cardiac muscle cell action potential; voltage-gated calcium channel activity involved in sinoatrial node cardiac muscle cell action potential
Parent terms: is a voltage-gated calcium channel activity involved in cardiac muscle cell action potential
Aspect: molecular function
Evidence codes: ISO sequence orthology; ISS sequence or structural similarity

Genes annotated directly (2):
- Cacna1g (calcium voltage-gated channel subunit alpha1 G): enables, ISS
- Cacna1d (calcium voltage-gated channel subunit alpha1 D): enables, ISO
